Gene set: TG(22:1(13Z)/20:3(5Z,8Z,11Z)/20:4(8Z,11Z,14Z,17Z))
Species: Homo sapiens
Database: Harmonizome dataset HMDB Metabolites of Enzymes
Link: http://www.hmdb.ca/metabolites/HMDB51624
Set type: metabolite
Association: protein-metabolite associations by manual literature curation
Measurement: association by literature curation

Genes (34):
- LPL (lipoprotein lipase)
- PLB1 (phospholipase B1)
- PNLIPRP2 (pancreatic lipase related protein 2 (gene/pseudogene))
- DGAT1 (diacylglycerol O-acyltransferase 1)
- MTTP (microsomal triglyceride transfer protein)
- SLC27A1 (solute carrier family 27 member 1)
- LIPC (lipase C, hepatic type)
- APOE (apolipoprotein E)
- LIPA (lipase A, lysosomal acid type)
- PNLIPRP1 (pancreatic lipase related protein 1)
- CD36 (CD36 molecule (CD36 blood group))
- PNPLA3 (patatin like domain 3, 1-acylglycerol-3-phosphate O-acyltransferase)
- MOGAT2 (monoacylglycerol O-acyltransferase 2)
- DGAT2 (diacylglycerol O-acyltransferase 2)
- APOA5 (apolipoprotein A5)
- LIPE (lipase E, hormone sensitive type)
- MGLL (monoglyceride lipase)
- PNLIP (pancreatic lipase)
- CETP (cholesteryl ester transfer protein)
- CPT1B (carnitine palmitoyltransferase 1B)
- MOGAT1 (monoacylglycerol O-acyltransferase 1)
- APOA4 (apolipoprotein A4)
- MOGAT3 (monoacylglycerol O-acyltransferase 3)
- LIPF (lipase F, gastric type)
- LIPG (lipase G, endothelial type)
- APOA1 (apolipoprotein A1)
- CEL (carboxyl ester lipase)
- P4HB (prolyl 4-hydroxylase subunit beta)
- CPT1A (carnitine palmitoyltransferase 1A)
- APOB (apolipoprotein B)
- APOC3 (apolipoprotein C3)
- CPT2 (carnitine palmitoyltransferase 2)
- PNPLA4 (patatin like domain 4, phospholipase and triacylglycerol lipase)
- CES1 (carboxylesterase 1)
